Thyroid_nodule
Homo sapiens, Enrichr library Jensen TISSUES

Set type: genes or proteins expressed in a tissue or cell type
Resource: http://tissues.jensenlab.org/

Genes (33):
- SMUG1 (single-strand-selective monofunctional uracil-DNA glycosylase 1)
- TG (thyroglobulin)
- CTNS (cystinosin, lysosomal cystine transporter)
- HSA-MIR-146B-5P
- NRAS (NRAS proto-oncogene, GTPase)
- OTUD1 (OTU deubiquitinase 1)
- TFF3 (trefoil factor 3)
- TNS1 (tensin 1)
- KRT19 (keratin 19)
- PPP3R1 (protein phosphatase 3 regulatory subunit B, alpha)
- LGALS3 (galectin 3)
- HRAS (HRas proto-oncogene, GTPase)
- SLC5A5 (solute carrier family 5 member 5)
- DDI2 (DDI proteasomal shuttling factor 2)
- PTH (parathyroid hormone)
- PAX8 (paired box 8)
- GNAS (GNAS complex locus)
- RET (ret proto-oncogene)
- PTCH1 (patched 1)
- LSM7 (LSM7 homolog, U6 small nuclear RNA and mRNA degradation associated)
- PPARG (peroxisome proliferator activated receptor gamma)
- TERT (telomerase reverse transcriptase)
- ECM1 (extracellular matrix protein 1)
- CITED1 (Cbp/p300 interacting transactivator with ED-rich tail 1)
- MIR5691 (microRNA 5691)
- CALCA (calcitonin related polypeptide alpha)
- GATD3 (glutamine amidotransferase class 1 domain containing 3)
- BTN1A1 (butyrophilin subfamily 1 member A1)
- MPPED2 (metallophosphoesterase domain containing 2)
- TSHR (thyroid stimulating hormone receptor)
- TMEM50B (transmembrane protein 50B)
- NCOA4 (nuclear receptor coactivator 4)
- NIBAN1 (niban apoptosis regulator 1)
